MSX1 (msh homeobox 1)
Homo sapiens, ChEA3 tissue library, brain

Content: genes co-expressed with the factor in samples of this tissue

Co-expressed genes (300):
ID1, RPS14, GDPGP1, RPSAP48, LRRC69, TPBG, TPT1, CNNM2, SNX22, RPLP1, WNT2B, FGF23, SINHCAFP3, RDH10, BTBD9, EGFL6, RPL18, RPS15, KCNJ15, COLEC12, RPL3P4, RPS6KA6, BAMBI, C1orf122, WLS,
SLC19A1, SERF2, ATP6V1C2, SP100, AXIN2, LMX1A, RPL15, ATAD3C, SPTSSA, PAQR7, GDF7, EI24, RSPO3, RP11-4M23.7, RP11-38O23.4, KCNJ2, RPLP2, CBLN1, ZIC5, LPAR4, RP11-389O22.5, KCNJ3, WNT10B, MARVELD2, RGS9BP,
ZNF302, COMMD6, GAS1, APCDD1, RPS18, MAF, RPL7P54, TNFSF13B, SHOX, MSX2, MS4A6A, RCN2, RPS10P14, ID2, RPS10, RPL31, RPS4X, LRRC77P, RPL27, SLITRK6, RP4-612B18.3, CLDN1, AC024592.12, RPL18P13, RPL17-C18orf32,
NAP1L1, RPS3AP17, IFITM2, RPL37, RPL35, CITED2, RPL31P57, TNNT1, WNT3A, RP11-657G5.2, U66059.29, OR6C1, GBP1P1, OR6Q1, RP11-812E19.9, AC009961.2, GSTA5, OR5AC2, OR11H5P, CTC-233O10.1, AC104772.1, OR4P4, RARRES2P10, ZIC1, GS1-309P15.3,
RSPO1, HEPACAM, ZNF688, CTA-125H2.3, RP11-468N14.12, GU182351.6, RP11-388E23.4, FAM90A22, AE000658.30, CIMIP4, RP1-203C2.4, RPS16, OR12D1, RP11-432M8.15, RPL13, CTD-2272G21.1, MTCYBP6, MKNK2P1, RP11-380D15.2, TTC28, OR4A48P, KRTAP25-1, IGKV6D-21, OR4A18P, RP11-147B8.2,
RP11-323K10.1, RPS27AP14, IGHVII-78-1, RP11-360A9.3, CYP2C59P, CYP2A7P1, RPL12, RP11-633G11.1, LCMT2, RP13-644M16.5, RP11-464D20.2, CTD-3073N11.5, RPL35A, ELOCP10, ELOCP34, OR4K17, OR9G1, OR4L1, RP11-359P18.2, ZFP36L1, BTBD7P2, OR6N2, RPS5, RP11-22K10.1, CTD-2127O16.2,
OR4A21P, LCE2D, YWHAEP4, FAU, RP1-232L22__A.1, RP11-193H5.9, MS4A13, USP9YP18, SLC25A1P4, TAAR4P, RP11-815I9.3, RP11-507A3.1, RP11-380N8.6, RP11-12D5.6, NAMPTP3, GPM6BP1, GPM6BP2, OR2P1P, RP11-266I3.7, NIP7P1, RP11-478H13.4, RP11-524L6.3, RP11-20B24.3, CXorf51B, PGRMC1,
AC151960.1, AC006989.2, RP11-536P16.8, CRIPTOP1, TRBV24OR9-2, SYF2P1, RP11-129I12.3, OR5H1, FBP2P1, OR5BN1P, RP11-762J3.1, AC087499.9, RP11-157B13.1, RP11-157B13.14, RP11-626K17.2, PRRC2CP1, RP11-23B5.2, RP11-715F10.6, AC127391.3, RP11-586K12.5, SPTLC1P2, RP11-803A13.1, RBMY2EP, IGKV1D-42, FABP5P13,
AC007136.1, LA16C-60G3.5, RBMY2AP, SLC9B1P1, PNPLA4P1, RP11-536C10.2, OFD1P13Y, HMGN1P32, CTD-2186M15.1, USP9YP12, DEFB107A, RARRES2P9, DUX4L31, RBMY2CP, RBMY2DP, RPL22P5, IGLV3-6, IGKV3OR2-5, TRAJ59, TRAPPC2P5, OR8A3P, GS1-388B5.8, IGHEP1, AF196972.10, IGHV3OR16-15,
RP5-1014O16.9, SOCS2P2, RP6-166C19.14, RP11-432L12.1, DUX4L12, LL22NC03-84E4.11, AC004386.3, RP6-166C19.22, TRAPPC2P8, RP11-359P14.3, RP11-324E6.4, RP11-317O24.3, RP11-196I18.2, CTD-2230M5.1, RP11-539D10.1, RP1-56K13.6, USP9YP8, AC013268.4, MRPS17P5, DNAJC19P3, RP11-536C10.22, RP11-669M2.2, RP11-19P22.3, PLCE1P1, CTD-2535P7.2,
ZNF736P3Y, RP11-31A23.1, RP3-433G13.1, RP11-758I14.2, AC009121.1, RP11-380I20.2, CTD-2054H24.1, ZNF736P4Y, RP4-555N2.4, RP5-1021I20.7, AL049872.1, RP11-379J13.1, CTD-3216D2.4, RP11-586K12.7, HLA-DQB3, ELOCP12, ELOCP6, AC005042.1, AC006499.9, AC008622.1, AC010518.2, AC011380.1, AC012363.1, AC016734.1, AC022210.1,
AC026449.1, AC055866.1, AC063956.1, AC063956.2, AC069499.1, AC073130.2, AC098784.1, AC104581.1, AC105009.1, AL135842.1, AL138751.1, AL158839.1, AL162426.1, AL356135.1, AP001888.1, CH17-184J24.5, CR759815.1, CR847794.1, CT476828.15, CT476828.7, CT476828.8, GU182339.12, GU182339.6, GU182343.5, GU182347.12
